decreased circulating CXCL10 level
Mus musculus, Mouse Genome Informatics, Mammalian Phenotype annotations of single-gene genotypes

reduction in the blood levels of CXCL10 protein, a pro-inflammatory cytokine that is secreted by a wide range of cell types in response to interferon-gamma, and produces its effects by binding to the cell surface chemokine receptor CXCR3; this chemokine is involved in a variety of processes including chemotaxis, differentiation, and activation of peripheral immune cells, regulation of cell growth, apoptosis and modulation of angiostatic effects, and plays an important role during viral infections by stimulating the activation and migration of immune cells to infected sites

Identifier: MP:0031219
Synonyms: decreased circulating C-X-C motif chemokine ligand 10 level; decreased circulating gamma-IP10 level; decreased circulating IFN gamma-inducible protein 10 level; decreased circulating interferon gamma-induced protein 10 level; decreased circulating IP-10 level; decreased circulating IP10 level
Parent terms: is a decreased circulating chemokine level; is a abnormal circulating CXCL10 level; is a decreased CXCL10 level

Genes whose perturbation gives this phenotype (3):
- Snx8 (sorting nexin 8): Snx8<tm1Hbsh>/Snx8<tm1Hbsh> PMID:29180417
- Xaf1 (XIAP associated factor 1): Xaf1<em2.1Cya>/Xaf1<em2.1Cya> PMID:37595039
- Zcchc3 (zinc finger, CCHC domain containing 3): Zcchc3<em1Hbsh>/Zcchc3<em1Hbsh> PMID:30135424
